# MP:0009641 kidney degeneration

Organism: Mus musculus
Source: Enrichr library MGI Mammalian Phenotype 2017
Set type: genes associated with a phenotype

Genes (13):
Mtss1 Fah Kif26b Ptgs2 Nos3 Mxi1 Slc47a1 Vamp8 Tns1 Pikfyve Sdc4 Hsd17b2 Glis2
